Organism: Homo sapiens
Source: GenCC gene-disease validity submissions

Genes (1):
- LMNA (lamin A/C): limited (autosomal dominant, G2P); definitive (autosomal recessive, G2P) PMID:15317753

Disease: restrictive dermopathy 2
Identifier: MONDO:0030781
